plasma lipoprotein particle clearance
Macaca mulatta, Gene Ontology annotations

The process in which a lipoprotein particle is removed from the blood via receptor-mediated endocytosis and its constituent parts degraded.

Identifier: GO:0034381
Synonyms: lipoprotein particle clearance
Parent terms: is a multicellular organismal process; part of regulation of plasma lipoprotein particle levels
Child terms with annotated genes: low-density lipoprotein particle clearance (8); high-density lipoprotein particle clearance (6); very-low-density lipoprotein particle clearance (6); triglyceride-rich lipoprotein particle clearance (3); oxidised low-density lipoprotein particle clearance (1)
Aspect: biological process
Evidence codes: IBA biological aspect of ancestor; IEA electronic annotation

Genes annotated directly (4):
- LDLR (low density lipoprotein receptor): involved in, IEA
- MSR1 (macrophage scavenger receptor 1): involved in, IBA; IEA
- SCARB1 (scavenger receptor class B member 1): involved in, IBA
- CD36 (CD36 molecule): involved in, IEA

Further genes annotated to more specific terms (14):
LDLRAP1, APOC1A, APOC2, ADIPOQ, APOE, DGAT2, APOA5, APOA2, APOM, EHD1, APOC1, LPL, VLDLR, APOB
